# myocardial infarction pathway

Organism: Rattus norvegicus
Source: Rat Genome Database Pathway Ontology annotations
Evidence codes: IDA direct assay; IMP mutant phenotype; ISO sequence orthology; ISS sequence or structural similarity

Myocardial infarction, commonly known as heart attack, is a serious, sudden heart condition characterized by varying degrees of chest pain, weakness, sweating, nausea and vomiting, sometimes causing loss of consciousness. It occurs when parts of the heart muscle die because they are not supplied with enough blood.

Genes annotated directly (4):
- Agt (angiotensinogen): IDA PMID:21167013
- Itga1 (integrin subunit alpha 1): IMP PMID:10536667
- Itga5 (integrin subunit alpha 5): ISS PMID:10536667
- Lgals2 (galectin 2): ISO PMID:15129282

Identifier: PW:0000299
Synonyms: heart attack pathway; myocardial infarct pathway
Parent terms: is a cardiovascular system disease pathway
